# sensitive to bleomycin (part 1 of 2)

Organism: Schizosaccharomyces pombe
Source: PomBase single-locus phenotype annotations

A phenotype observed in the vegetative growth phase of the life cycle in which cells show increased sensitivity to bleomycin. Cells stop growing (and may die) at a concentration of bleomycin that allows wild type cells to grow.

Genes whose perturbation gives this phenotype (566):
- aah3: aah3delta (deletion, cell growth assay) PMID:23173672
- abc3: abc3delta (deletion, cell growth assay) PMID:37787768
- abc4: abc4delta (deletion, cell growth assay) PMID:37787768
- abo1: abo1delta (deletion, cell growth assay) PMID:37787768
- abp2: abp2delta (deletion, cell growth assay) PMID:37787768
- acb1: acb1delta (deletion, cell growth assay) PMID:37787768
- ade10: ade10delta (deletion, cell growth assay) PMID:37787768
- adh1: adh1delta (deletion, cell growth assay) PMID:34984977
- agl1 (maltose alpha-glucosidase Agl1): agl1delta (deletion, cell growth assay) PMID:37787768
- agn1: agn1delta (deletion, cell growth assay) PMID:37787768
- aim22: aim22delta (deletion, cell growth assay) PMID:37787768
- alg3 (dolichol-P-Man-dependent alpha(1-3) mannosyltransferase Alg3): alg3delta (deletion, cell growth assay) PMID:37787768; alg3delta (deletion, cell growth assay) PMID:27168121
- alg5: alg5delta (deletion, cell growth assay) PMID:37787768
- alg6: alg6delta (deletion, cell growth assay) PMID:37787768
- alm1: alm1delta (deletion, cell growth assay) PMID:23173672; alm1delta (deletion, cell growth assay) PMID:37787768; alm1delta (deletion, cell growth assay) PMID:38917328
- alp13: alp13delta (deletion, cell growth assay) PMID:12773392; alp13delta (deletion, cell growth assay) PMID:17450151
- alp14 (microtubule polymerase alp14): alp14delta (deletion, cell growth assay) PMID:37787768
- alr1: alr1delta (deletion, cell growth assay) PMID:37787768
- amo1: amo1delta (deletion, cell growth assay) PMID:37787768
- ams2: ams2delta (deletion, cell growth assay) PMID:25552606
- apl4: apl4delta (deletion, cell growth assay) PMID:37787768
- apl5: apl5delta (deletion, cell growth assay) PMID:37787768
- apl6: apl6delta (deletion, cell growth assay) PMID:37787768
- apn2: apn2delta (deletion, cell growth assay) PMID:37787768
- arb2: arb2delta (deletion, cell growth assay) PMID:37787768
- arf6 (ADP-ribosylation factor-like protein Arf6): arf6delta (deletion, cell growth assay) PMID:37787768
- arg4: arg4delta (deletion, cell growth assay) PMID:37787768
- arg6 (acetylglutamate synthase Arg6): arg6delta (deletion, cell growth assay) PMID:37787768
- arp42: arp42delta (deletion, cell growth assay) PMID:37787768
- arp5: arp5delta (deletion, cell growth assay) PMID:37787768
- arp8 (Ino80 complex subunit Arp8): arp8delta (deletion, cell growth assay) PMID:19933844
- asf1: asf1-1 (amino_acid_mutation, Not assayed or wild type, Other) PMID:21211723
- ash2: ash2delta (deletion, cell growth assay) PMID:23173672
- ask1: ask1delta (deletion, cell growth assay) PMID:37787768
- asl1: asl1delta (deletion, cell growth assay) PMID:37787768
- atb2: atb2delta (deletion, cell growth assay) PMID:23173672
- atg6: atg6delta (deletion, cell growth assay) PMID:37787768
- atg9: atg9delta (deletion, cell growth assay) PMID:37787768
- ath1: ath1delta (deletion, cell growth assay) PMID:37787768
- atp15: atp15delta (deletion, cell growth assay) PMID:37787768
- atp16: atp16delta (deletion, cell growth assay) PMID:37787768
- atp2: atp2delta (deletion, cell growth assay) PMID:37787768
- aut12: mon1delta (deletion, cell growth assay) PMID:34984977; mon1delta (deletion, cell growth assay) PMID:37787768
- bbc1: bbc1delta (deletion, cell growth assay) PMID:37787768
- bdf2: bdf2delta (deletion, cell growth assay) PMID:22095079
- bit61: bit61delta (deletion, cell growth assay) PMID:37787768
- bop1: bop1delta (deletion, cell growth assay) PMID:37787768
- bot1 (mitochondrial ribosomal protein subunit S45): bot1delta (deletion, cell growth assay) PMID:34984977
- brc1: brc1delta (deletion, cell growth assay) PMID:37787768
- bro1: bro1delta (deletion, cell growth assay) PMID:37787768
- bst1: bst1delta (deletion, cell growth assay) PMID:37787768
- byr1: byr1delta (deletion, cell growth assay) PMID:15821139
- byr2: byr2delta (deletion, cell growth assay) PMID:15821139
- cat1: cat1delta (deletion, cell growth assay) PMID:37787768
- ccc2: ccc2delta (deletion, cell growth assay) PMID:37787768
- ccq1: ccq1delta (deletion, cell growth assay) PMID:37787768
- cdc20: cdc20-P287R (amino_acid_mutation, Not assayed or wild type, cell growth assay) PMID:34228709
- cdk11: cdk11delta (deletion, cell growth assay) PMID:15821139
- cdr1 (serine/threonine protein kinase (NIM1 family) Cdr1/Nim1): cdr1delta (deletion, cell growth assay) PMID:37787768
- cdt2: cdt2delta (deletion, cell growth assay) PMID:37787768
- chk1: chk1-S345A (amino_acid_mutation, Not assayed or wild type, cell growth assay) PMID:11553781; chk1delta (deletion, cell growth assay) PMID:15821139; chk1delta (deletion, cell growth assay) PMID:25552606; 4 more
- chl1: chl1delta (deletion, cell growth assay) PMID:37787768
- cid13: cid13delta (deletion, cell growth assay) PMID:37787768
- cid14: cid14delta (deletion, cell growth assay) PMID:37787768
- cig2: cig2delta (deletion, cell growth assay) PMID:37787768
- ckk2: ckk2delta (deletion, cell growth assay) PMID:15821139
- clr6: clr6-1 (amino_acid_mutation, Not assayed or wild type, cell growth assay) PMID:29844133; clr6-1 (amino_acid_mutation, Not assayed or wild type, cell growth assay) PMID:12773392; clr6-1 (amino_acid_mutation, Not assayed or wild type, cell growth assay) PMID:17450151
- cmc2: cmc1delta (deletion, cell growth assay) PMID:37787768
- cmk1: cmk1delta (deletion, cell growth assay) PMID:15821139
- cmk2: cmk2delta (deletion, cell growth assay) PMID:15821139
- cmr2: cmr2delta (deletion, cell growth assay) PMID:37787768
- cnb1 (calcineurin regulatory subunit B): cnb1delta (deletion, cell growth assay) PMID:23173672
- cnp3: cnp3delta (deletion, cell growth assay) PMID:37787768
- cox17: cox17delta (deletion, cell growth assay) PMID:37787768
- cph1: cph1delta (deletion, cell growth assay) PMID:37787768; cph1delta (deletion, cell growth assay) PMID:17450151
- crb2: crb2delta (deletion, cell growth assay) PMID:23173672; crb2delta (deletion, cell growth assay) PMID:37787768
- csk1: csk1delta (deletion, cell growth assay) PMID:15821139; csk1delta (deletion, cell growth assay) PMID:37787768
- csn4: csn4delta (deletion, cell growth assay) PMID:37787768
- css1: css1delta (deletion, cell growth assay) PMID:37787768
- csx1 (RNA-binding protein Csx1): csx1delta (deletion, cell growth assay) PMID:37787768
- ctf18: ctf18delta (deletion, cell growth assay) PMID:37787768
- ctf8: ctf8delta (deletion, cell growth assay) PMID:37787768
- ctp1: ctp1delta (deletion, cell growth assay) PMID:37787768; ctp1delta (deletion, cell growth assay) PMID:18378696
- cul3: cul3delta (deletion, cell growth assay) PMID:23173672
- cut8 (nuclear proteasome tethering factor Cut8): cut8delta (deletion, cell growth assay) PMID:17178839
- cwf14: cwf14delta (deletion, cell growth assay) PMID:37787768
- cyc1: cyc1delta (deletion, cell growth assay) PMID:37787768
- cyc3: cyc3delta (deletion, cell growth assay) PMID:37787768
- cyr1: cyr1delta (deletion, cell growth assay) PMID:25552606
- cyt1 (cytochrome c1 Cyt1): cyt1delta (deletion, cell growth assay) PMID:37787768
- dad5: dad5delta (deletion, cell growth assay) PMID:23173672
- dbl2: dbl2delta (deletion, cell growth assay) PMID:34984977
- dbl6: dbl6delta (deletion, cell growth assay) PMID:37787768
- dbl7: dbl7delta (deletion, cell growth assay) PMID:37787768
- dbl8: dbl8delta (deletion, cell growth assay) PMID:37787768
- dbs2: dbs2delta (deletion, cell growth assay) PMID:27168121
- dcd1: dcd1delta (deletion, cell growth assay) PMID:37787768; dcd1delta (deletion, cell growth assay) PMID:22927644
- dcn1: dcn1delta (deletion, cell growth assay) PMID:37787768
- dhm2: dhm2delta (deletion, cell growth assay) PMID:37787768
- dhx29: dhx29delta (deletion, cell growth assay) PMID:37787768
- dna2: dna2-L1097S (amino_acid_mutation, Not assayed or wild type, cell growth assay) PMID:27729451
- dot2: dot2delta (deletion, cell growth assay) PMID:37787768
- dph5 (diphthine synthase Dph5): dph5delta (deletion, cell growth assay) PMID:37787768
- dre4: dre4delta (deletion, cell growth assay) PMID:37787768
- drp1: drp1-654 (amino_acid_mutation, Not assayed or wild type, cell growth assay) PMID:25269894
- dsc1: dsc1delta (deletion, cell growth assay) PMID:37787768
- dsc3: dsc3delta (deletion, cell growth assay) PMID:37787768
- dsk1: dsk1delta (deletion, cell growth assay) PMID:15821139
- dss1: dss1delta (deletion, cell growth assay) PMID:37787768
- eaf7: eaf7delta (deletion, cell growth assay) PMID:37787768
- ecm33: ecm33delta (deletion, cell growth assay) PMID:25552606; ecm33delta (deletion, cell growth assay) PMID:37787768
- edc1: edc1delta (deletion, cell growth assay) PMID:27168121
- efc25: efc25delta (deletion, cell growth assay) PMID:37787768
- efr3: efr3delta (deletion, cell growth assay) PMID:25552606
- elf1: elf1delta (deletion, cell growth assay) PMID:29844133
- elp1: elp1delta (deletion, cell growth assay) PMID:34984977
- elp3: elp3delta (deletion, cell growth assay) PMID:34984977; elp3delta (deletion, cell growth assay) PMID:37787768
- emc5: emc5delta (deletion, cell growth assay) PMID:27168121
- eng1: eng1delta (deletion, cell growth assay) PMID:37787768; eng1delta (deletion, cell growth assay) PMID:40402811
- ent3: ent3delta (deletion, cell growth assay) PMID:37787768
- eos1: eos1delta (deletion, cell growth assay) PMID:37787768
- ept1: ept1delta (deletion, cell growth assay) PMID:37787768
- erm1: erm1delta (deletion, cell growth assay) PMID:34984977; erm1delta (deletion, cell growth assay) PMID:37787768
- ers1: ers1delta (deletion, cell growth assay) PMID:23173672
- erv29 (cargo receptor protein): erv29delta (deletion, cell growth assay) PMID:37787768
- eso1: eso1-G799D (amino_acid_mutation, Not assayed or wild type, microscopy) PMID:10779336
- est1: est1delta (deletion, cell growth assay) PMID:37787768
- exg1: exg1delta (deletion, cell growth assay) PMID:37787768
- exg3: exg3delta (deletion, cell growth assay) PMID:34984977
- exo1: exo1delta (deletion, cell growth assay) PMID:37787768
- fab1: fab1delta (deletion, cell growth assay) PMID:37787768
- fbh1: fbh1delta (deletion, cell growth assay) PMID:37787768
- fbp1-ot2: fbp1-ot2+ (wild_type, Overexpression, cell growth assay) PMID:34984977
- fep1: fep1delta (deletion, cell growth assay) PMID:37787768
- fhl1: fhl1delta (deletion, cell growth assay) PMID:37787768
- fio1: fio1delta (deletion, cell growth assay) PMID:37787768
- flx1: flx1delta (deletion, cell growth assay) PMID:37787768
- fml1: fml1delta (deletion, cell growth assay) PMID:37787768
- fpb26: fbp26delta (deletion, cell growth assay) PMID:37787768
- fsv1: fsv1delta (deletion, cell growth assay) PMID:37787768
- gad8: gad8delta (deletion, cell growth assay) PMID:15821139
- gas2: gas2delta (deletion, cell growth assay) PMID:37787768
- gcs1: gcs1delta (deletion, cell growth assay) PMID:37787768
- gdh1: gdh1delta (deletion, cell growth assay) PMID:37787768
- get2: get2delta (deletion, cell growth assay) PMID:25552606
- ght8: ght8delta (deletion, cell growth assay) PMID:37787768
- gid2: gid2delta (deletion, cell growth assay) PMID:37787768
- gid7: gid7delta (deletion, cell growth assay) PMID:37787768
- gma12 (Golgi alpha-1,2-galactosyltransferase Gma12): gma12delta (deletion, cell growth assay) PMID:37787768
- gpd1: gpd1delta (deletion, cell growth assay) PMID:34984977
- gpd2: gpd2delta (deletion, cell growth assay) PMID:34984977
- gsf1: gsf1delta (deletion, cell growth assay) PMID:37787768
- gsk31 (serine/threonine protein kinase Gsk31): gsk31delta (deletion, cell growth assay) PMID:37787768
- gyp10 (GTPase-activating protein Gyp10): gyp10delta (deletion, cell growth assay) PMID:37787768
- gyp7: gyp7delta (deletion, cell growth assay) PMID:37787768
- hal3: hal3delta (deletion, cell growth assay) PMID:37787768
- hal4: hal4-1 (amino_acid_mutation, Not assayed or wild type, cell growth assay) PMID:16164595; hal4delta (deletion, cell growth assay) PMID:15821139; hal4delta (deletion, cell growth assay) PMID:16164595
- hap2: hap2delta (deletion, cell growth assay) PMID:37787768; hap2delta (deletion, cell growth assay) PMID:33378674
- hhf2: hhf2-KR (amino_acid_mutation, Not assayed or wild type, cell growth assay) PMID:30992049
- hhp1: hhp1delta (deletion, cell growth assay) PMID:15821139; hhp1delta (deletion, cell growth assay) PMID:25552606
- hip4: hip4delta (deletion, cell growth assay) PMID:37787768
- hob3: hob3delta (deletion, cell growth assay) PMID:37787768
- hri1: hri1delta (deletion, cell growth assay) PMID:15821139
- hri2: hri2delta (deletion, cell growth assay) PMID:15821139
- hrp3: hrp3delta (deletion, cell growth assay) PMID:23173672
- hrq1: hrq1delta (deletion, cell growth assay) PMID:32541066
- hse1 (ESCRT-0 subunit protein HSE1): hse1delta (deletion, cell growth assay) PMID:37787768
- hst4: hst4delta (deletion, cell growth assay) PMID:25552606; hst4delta (deletion, cell growth assay) PMID:37787768
- htb1: htb1-G52D (amino_acid_mutation, Not assayed or wild type, cell growth assay) PMID:40402811; htb1-G52D (amino_acid_mutation, Not assayed or wild type, cell growth assay) PMID:38718864; htb1-G52D-K119R (amino_acid_mutation, Not assayed or wild type, cell growth assay) PMID:38718864; 6 more
- hus1: hus1delta (deletion, cell growth assay) PMID:37787768; hus1delta (deletion, cell growth assay) PMID:23677513; hus1delta (deletion, cell growth assay) PMID:10648611
- hut1: hut1delta (deletion, cell growth assay) PMID:37787768
- iec1: iec1delta (deletion, cell growth assay) PMID:37787768; iec1delta (deletion, cell growth assay) PMID:33378674; iec1delta (deletion, cell growth assay) PMID:19933844
- iec3: iec3delta (deletion, cell growth assay) PMID:33378674
- iec5: iec5delta (deletion, cell growth assay) PMID:37787768
- ies2: ies2delta (deletion, cell growth assay) PMID:19933844
- ies6: ies6delta (deletion, cell growth assay) PMID:19933844
- igo1: igo1delta (deletion, cell growth assay) PMID:37787768
- ilv3: ilv3delta (deletion, cell growth assay) PMID:37787768
- ilv5: ilv5delta (deletion, cell growth assay) PMID:27168121
- ima1: ima1delta (deletion, cell growth assay) PMID:37787768
- int6: int6delta (deletion, cell growth assay) PMID:37787768
- ipk1: ipk1delta (deletion, cell growth assay) PMID:25552606; ipk1delta (deletion, cell growth assay) PMID:37787768
- ips1: ips1delta (deletion, cell growth assay) PMID:37787768
- irc6: irc6delta (deletion, cell growth assay) PMID:23173672
- ire1: ire1delta (deletion, cell growth assay) PMID:15821139
- iss9: iss9delta (deletion, cell growth assay) PMID:37787768
- kap114: kap114delta (deletion, cell growth assay) PMID:37787768
- kha1: kha1delta (deletion, cell growth assay) PMID:37787768
- kin1: kin1delta (deletion, cell growth assay) PMID:15821139; kin1delta (deletion, cell growth assay) PMID:37787768
- ksp1: ksp1delta (deletion, cell growth assay) PMID:34984977
- kti12: kti12delta (deletion, cell growth assay) PMID:37787768
- lac1: lac1delta (deletion, cell growth assay) PMID:37787768
- leu1: leu1delta (deletion, cell growth assay) PMID:37787768
- lin1: lin1delta (deletion, cell growth assay) PMID:37787768
- lkh1: lkh1delta (deletion, cell growth assay) PMID:15821139
- lsb4: lsb4delta (deletion, cell growth assay) PMID:37787768
- lsd90: lsd90delta (deletion, cell growth assay) PMID:34984977
- lsg1: lsg1delta (deletion, cell growth assay) PMID:37787768
- lsk1: lsk1delta (deletion, cell growth assay) PMID:15821139
- lsm1: lsm1delta (deletion, cell growth assay) PMID:25552606
- ltv1: ltv1delta (deletion, cell growth assay) PMID:23173672
- maa1: maa1delta (deletion, cell growth assay) PMID:37787768
- mad1: mad1delta (deletion, cell growth assay) PMID:23173672
- mak3: mak3delta (deletion, cell growth assay) PMID:37787768
- mal3: mal3delta (deletion, cell growth assay) PMID:37787768
- mam301: mam301delta (deletion, cell growth assay) PMID:37787768
- man1: man1delta (deletion, cell growth assay) PMID:23173672
- mbx1: mbx1delta (deletion, cell growth assay) PMID:37787768
- mcl1 (DNA polymerase alpha accessory factor Mcl1): mcl1-101 (amino_acid_mutation, Not assayed or wild type, cell growth assay) PMID:15915339
- mcs4: mcs4delta (deletion, cell growth assay) PMID:37787768
- mdb1: mdb1delta (deletion, cell growth assay) PMID:37787768
- med6: med6delta (deletion, cell growth assay) PMID:25552606; med6delta (deletion, cell growth assay) PMID:37787768
- mei3 (meiosis inducing protein Mei3;protein Mei3): mei3delta (deletion, cell growth assay) PMID:37787768
- met1: met1delta (deletion, cell growth assay) PMID:37787768
- meu1: meu1delta (deletion, cell growth assay) PMID:23173672
- meu29: meu29delta (deletion, cell growth assay) PMID:23173672
- meu3: meu3+ (wild_type, Overexpression, cell growth assay) PMID:34984977
- mfr1 (ubiquitin ligase Mfr1): mfr1delta (deletion, cell growth assay) PMID:37787768
- mga2: mga2delta (deletion, cell growth assay) PMID:37787768
- mgr2: mgr2delta (deletion, cell growth assay) PMID:37787768
- mhf1: mhf1delta (deletion, cell growth assay) PMID:37787768
- mid1: mid1delta (deletion, cell growth assay) PMID:37787768
- mid2 (septin ring organizing protein): mid2delta (deletion, cell growth assay) PMID:37787768
- mik1: mik1delta (deletion, cell growth assay) PMID:37787768
- mkh1: mkh1delta (deletion, cell growth assay) PMID:37787768
- mlh1: mlh1delta (deletion, cell growth assay) PMID:37787768
- mlo1: mlo1delta (deletion, cell growth assay) PMID:37787768
- mlo3: mlo3delta (deletion, cell growth assay) PMID:23173672
- moe1: moe1delta (deletion, cell growth assay) PMID:34984977
- mph1: mph1delta (deletion, cell growth assay) PMID:15821139
- mpr1: mpr1delta (deletion, cell growth assay) PMID:37787768
- mrc1: mrc1delta (deletion, cell growth assay) PMID:34984977; mrc1delta (deletion, cell growth assay) PMID:37787768
- mre11: mre11delta (deletion, cell growth assay) PMID:11226171
- mrpl1: mrpl1delta (deletion, cell growth assay) PMID:34984977
- mrpl50: mrpl50delta (deletion, cell growth assay) PMID:37787768
- mrs3: mrs3delta (deletion, cell growth assay) PMID:37787768
- mso1: mso1delta (deletion, cell growth assay) PMID:37787768
- mst1: mst1-L344S (amino_acid_mutation, Not assayed or wild type, cell growth assay) PMID:33723569
- mtd1: mtd1delta (deletion, cell growth assay) PMID:37787768
- mtl16: mtl16delta (deletion, cell growth assay) PMID:23173672
- mto1: mto1delta (deletion, cell growth assay) PMID:37787768
- mub1: mub1delta (deletion, cell growth assay) PMID:37787768
- mug103: mug103delta (deletion, cell growth assay) PMID:37787768
- mug122: mug122delta (deletion, cell growth assay) PMID:23173672
- mug162: mug162delta (deletion, cell growth assay) PMID:37787768
- mug8: mug8delta (deletion, cell growth assay) PMID:37787768
- myh1: myh1delta (deletion, cell growth assay) PMID:23677513
- myo1 (myosin I myo1): myo1delta (deletion, cell growth assay) PMID:23173672; myo1delta (deletion, cell growth assay) PMID:37787768
- myp2: myp2delta (deletion, cell growth assay) PMID:37787768
- nab3: nab3delta (deletion, cell growth assay) PMID:37787768
- nbs1 (Mre11 complex BRCT domain subunit Nbs1): nbs1delta (deletion, cell growth assay) PMID:18378696; nbs1-s10 (amino_acid_mutation, Not assayed or wild type, cell growth assay) PMID:18378696
- ndi1 (NADH dehydrogenase): ndi1delta (deletion, cell growth assay) PMID:37787768
- new13: new13delta (deletion, cell growth assay) PMID:25552606
- nht1: nht1delta (deletion, cell growth assay) PMID:37787768; nht1delta (deletion, cell growth assay) PMID:33378674
- nic1: nic1delta (deletion, cell growth assay) PMID:37787768
- nif1: nif1delta (deletion, cell growth assay) PMID:37787768
- nmd5: nmd5delta (deletion, cell growth assay) PMID:37787768
- nrl1: nrl1delta (deletion, cell growth assay) PMID:37787768
- nrm1: nrm1delta (deletion, cell growth assay) PMID:37787768
- nse5: nse5delta (deletion, cell growth assay) PMID:25552606
- nup132: nup132delta (deletion, cell growth assay) PMID:37787768
- nup60: nup60delta (deletion, cell growth assay) PMID:37787768
- nup61: nup61delta (deletion, cell growth assay) PMID:37787768
- oca3 (TPR repeat-containing protein Oca3): oca3delta (deletion, cell growth assay) PMID:25552606
- och1: och1delta (deletion, cell growth assay) PMID:27168121
- oga1: oga1delta (deletion, cell growth assay) PMID:37787768
- ogm4: ogm4delta (deletion, cell growth assay) PMID:37787768
- omh6: omh6delta (deletion, cell growth assay) PMID:27168121
- pabp: pabpdelta (deletion, cell growth assay) PMID:37787768
- pac2: pac2delta (deletion, cell growth assay) PMID:37787768
- par1: par1delta (deletion, cell growth assay) PMID:34984977
- pck1: pck1delta (deletion, cell growth assay) PMID:37787768
- pdb1: pdb1delta (deletion, cell growth assay) PMID:34984977
- pdi5: pdi5delta (deletion, cell growth assay) PMID:37787768
- pdk1: pdk1delta (deletion, cell growth assay) PMID:15821139; pdk1delta (deletion, cell growth assay) PMID:37787768
- pdp1: pdp1delta (deletion, cell growth assay) PMID:37787768
- pds5: pds5delta (deletion, cell growth assay) PMID:11861765
- pef1: pef1delta (deletion, cell growth assay) PMID:34984977; pef1delta (deletion, cell growth assay) PMID:15821139
- pek1: pek1delta (deletion, cell growth assay) PMID:34984977; pek1delta (deletion, cell growth assay) PMID:37787768
- pep7: pep7delta (deletion, cell growth assay) PMID:37787768
- pet1: pet1delta (deletion, cell growth assay) PMID:37787768
- pfd5: pfd5delta (deletion, cell growth assay) PMID:37787768
- pfh1: pfh1-mt* (fusion_or_chimera, Ectopic, cell growth assay) PMID:18725402
- pgl1: pgl1delta (deletion, cell growth assay) PMID:37787768
- pgm2: pgm2delta (deletion, cell growth assay) PMID:37787768
- phb2: phb2delta (deletion, cell growth assay) PMID:37787768
- php5: php5delta (deletion, cell growth assay) PMID:34984977; php5delta (deletion, cell growth assay) PMID:37787768
- pht1: pht1delta (deletion, cell growth assay) PMID:34984977; pht1delta (deletion, cell growth assay) PMID:23173672; pht1delta (deletion, cell growth assay) PMID:37787768; 1 more

Identifier: FYPO:0000095
Synonyms: hypersensitive to bleomycin; sensitive to bleomycin during vegetative growth
Parent terms: is a increased sensitivity to chemical during vegetative growth
